Organism: Caenorhabditis elegans
Source: WormEnrichr library GO Biological Process GeneRIF Predicted zscore
Set type: genes predicted for the term from their co-expression with genes already linked to it

Genes (200):
tam-1, sax-7, ceh-58, grdn-1, unc-70, lam-3, hmr-1, daf-1, dlg-1, cfz-2, hmp-1, T09B4.5, baz-2, C06B8.7, vab-3, dip-2, K09F5.6, syd-2, top-2, sup-26, ceh-44, F33E2.5, gei-4, ced-11, ZK512.1,
cht-1, let-526, atf-6, pqn-65, syd-9, pkn-1, pop-1, zag-1, crb-1, ssl-1, F53B3.5, tres-1, cdc-14, C16H3.3, Y50D7A.8, eya-1, pis-1, ceh-20, sax-3, scc-3, B0228.6, sdn-1, fbxc-51, jmjd-2, F20C5.6,
fmi-1, ebax-1, lin-36, arrd-4, dgn-1, cdc-25.2, W04A8.4, swsn-4, noca-1, dpy-22, rig-4, citk-1, K01A2.3, pat-3, cdh-9, mep-1, bed-2, apr-1, hbl-1, dyf-7, pha-4, bet-1, zfp-1, cnt-2, clec-78,
din-1, F14B4.1, rga-2, flcn-1, spat-3, gei-8, gex-2, hmp-2, F46H5.4, kal-1, F31A3.5, mel-11, fbxc-40, madd-2, daf-19, F12F6.1, klp-20, ldb-1, egl-27, csk-1, ttyh-1, pqn-15, lat-1, chd-7, spc-1,
afd-1, mbk-2, chd-3, ten-1, syg-2, inx-3, sup-17, wnk-1, dpy-27, lgl-1, F52G3.1, ifa-3, coh-1, mtm-3, plx-1, ptp-3, C05D9.7, alg-2, let-418, unc-34, pqe-1, C52B9.8, sup-37, pbrm-1, cbp-1,
C05E11.3, pqn-41, jac-1, mab-20, hrpr-1, plx-2, mrck-1, miz-1, tol-1, Y49A10A.2, col-121, sur-2, mec-8, cdh-4, magi-1, mtm-5, pqn-87, let-711, snx-27, cls-3, phf-10, rbr-2, osg-1, ccr-4, ncx-3,
dex-1, ani-1, K10C3.4, unc-71, unc-5, nab-1, ncam-1, R09E10.5, igcm-4, vab-1, unc-84, cdh-3, ddr-2, ZK287.1, chts-1, let-502, cam-1, lron-11, ZK484.3, sto-1, pqn-80, bltp-2, hcp-6, sam-10, W03G11.4,
dpy-17, set-16, skr-21, T26C12.3, gogo-1, dpy-21, bet-2, emb-5, trr-1, sma-1, nlr-1, igcm-3, F47G4.4, src-1, sor-1, swsn-7, set-19, snrp-200, egl-46, rin-1, unc-40, ztf-6, cip-2A, efn-4, mig-38

Set: embryonic body morphogenesis (GO:0010172)
